# rheumatoid arthritis

Organism: Mus musculus
Source: Alliance of Genome Resources disease annotations
Evidence codes: IEA electronic annotation; TAS traceable author statement

An arthritis that is an autoimmune disease which attacks healthy cells and tissue located in joint.

Associated genes (156):
- Acan: marker via orthology, IEA based on ACAN (Hsa)
- Adamts4: marker via orthology, IEA based on ADAMTS4 (Hsa)
- Adamts5: marker via orthology, IEA based on ADAMTS5 (Hsa)
- Adipoq: marker via orthology, IEA based on ADIPOQ (Hsa)
- Adrb3: implicated via orthology, IEA based on ADRB3 (Hsa)
- Ager: marker via orthology, IEA based on AGER (Hsa)
- Ang (angiogenin, ribonuclease, RNase A family, 5): marker via orthology, IEA based on ANG (Hsa)
- Ang2: marker via orthology, IEA based on ANG (Hsa)
- Ang3: marker via orthology, IEA based on ANG (Hsa)
- Ang4: marker via orthology, IEA based on ANG (Hsa)
- Ang5: marker via orthology, IEA based on ANG (Hsa)
- Ang6: marker via orthology, IEA based on ANG (Hsa)
- Apoa4: marker via orthology, IEA based on APOA4 (Hsa)
- Azgp1: marker via orthology, IEA based on Azgp1 (Rno)
- Bglap: marker via orthology, IEA based on BGLAP (Hsa)
- Bglap2: marker via orthology, IEA based on BGLAP (Hsa)
- Bglap3: marker via orthology, IEA based on BGLAP (Hsa)
- Btnl2: implicated via orthology, IEA based on BTNL2 (Hsa)
- C3: marker via orthology, IEA based on C3 (Hsa)
- C4a: implicated via orthology, IEA based on C4B (Hsa)
- C4b: implicated via orthology, IEA based on C4B (Hsa)
- Ca1: implicated via orthology, IEA based on CA1 (Hsa)
- Ca2: implicated via orthology, IEA based on CA2 (Hsa)
- Casp7: marker via orthology, IEA based on CASP7 (Hsa)
- Cast: implicated via orthology, IEA based on CAST (Hsa)
- Ccl12: marker via orthology, IEA based on CCL2 (Hsa)
- Ccl2: marker via orthology, IEA based on CCL2 (Hsa)
- Ccl22 (C-C motif chemokine ligand 22): marker via orthology, IEA based on CCL22 (Hsa)
- Ccn1: marker via orthology, IEA based on CCN1 (Hsa)
- Ccr1: implicated via orthology, IEA based on CCR1 (Hsa)
- Ccr1l1: implicated via orthology, IEA based on CCR1 (Hsa)
- Ccr3: marker via orthology, IEA based on CCR3 (Hsa)
- Ccr4: marker via orthology, IEA based on CCR4 (Hsa)
- Ccr5: implicated via orthology, IEA based on CCR5 (Hsa)
- Cd244a: implicated via orthology, IEA based on CD244 (Hsa)
- Cd28: marker via orthology, IEA based on CD28 (Hsa)
- Cd40: implicated via orthology, IEA based on CD40 (Hsa)
- Cd80: marker via orthology, IEA based on CD80 (Hsa)
- Cebpb (CCAAT/enhancer binding protein beta): marker via orthology, IEA based on CEBPB (Hsa)
- Chi3l1: marker via orthology, IEA based on CHI3L1 (Hsa)
- Chrna7: marker via orthology, IEA based on Chrna7 (Rno)
- Ciita: implicated via orthology, IEA based on CIITA (Hsa)
- Clec16a: implicated via orthology, IEA based on CLEC16A (Hsa)
- Crp: marker via orthology, IEA based on CRP (Hsa) | implicated via orthology, IEA based on Crp (Rno)
- Cx3cl1: marker via orthology, IEA based on CX3CL1 (Hsa)
- Cxcr3: marker via orthology, IEA based on CXCR3 (Hsa)
- Dnase2a: implicated, TAS PMID:17066036
- Dnmt1: marker via orthology, IEA based on DNMT1 (Hsa)
- Dnmt3b: implicated via orthology, IEA based on DNMT3B (Hsa)
- Edn1: implicated via orthology, IEA based on EDN1 (Hsa)
- Eln: implicated via orthology, IEA based on ELN (Hsa)
- Epas1: marker via orthology, IEA based on EPAS1 (Hsa)
- Esco2: marker via orthology, IEA based on ESCO2 (Hsa)
- Esr2: implicated via orthology, IEA based on ESR2 (Hsa)
- Fas: implicated via orthology, IEA based on FAS (Hsa)
- Fcgr1: marker via orthology, IEA based on FCGR1A (Hsa)
- Fcgr2b: implicated via orthology, IEA based on FCGR2A (Hsa)
- Fcgr3: implicated via orthology, IEA based on FCGR2A (Hsa)
- Fcgr4: implicated via orthology, IEA based on FCGR3A (Hsa)
- Foxo3: marker via orthology, IEA based on FOXO3 (Hsa)
- Gc: marker via orthology, IEA based on GC (Hsa)
- Grk2: marker via orthology, IEA based on GRK2 (Hsa)
- Grk5: marker via orthology, IEA based on GRK5 (Hsa)
- Grk6: marker via orthology, IEA based on GRK6 (Hsa)
- Gstm1: implicated via orthology, IEA based on GSTM1 (Hsa)
- Gstm2: implicated via orthology, IEA based on GSTM1 (Hsa)
- Gstm3: implicated via orthology, IEA based on GSTM1 (Hsa)
- Gstm6: implicated via orthology, IEA based on GSTM1 (Hsa)
- Gstt1: implicated via orthology, IEA based on GSTT1 (Hsa)
- H2-Aa: implicated via orthology, IEA based on HLA-DQA1 (Hsa)
- H2-Ab1: implicated via orthology, IEA based on HLA-DQB1 (Hsa)
- H2-Eb1: implicated via orthology, IEA based on HLA-DRB1 (Hsa)
- H2-Eb2: implicated via orthology, IEA based on HLA-DRB1 (Hsa)
- Hfe: implicated via orthology, IEA based on HFE (Hsa)
- Hgf: marker via orthology, IEA based on HGF (Hsa)
- Hif1a: marker via orthology, IEA based on HIF1A (Hsa)
- Hnrnpa2b1: implicated via orthology, IEA based on Hnrnpa2b1 (Rno)
- Hsp90aa1: marker via orthology, IEA based on HSP90AA1 (Hsa), Hsp90aa1 (Rno)
- Hspa4: marker via orthology, IEA based on HSPA4 (Hsa)
- Hspa5: marker via orthology, IEA based on HSPA5 (Hsa)
- Hspa9: marker via orthology, IEA based on HSPA9 (Hsa)
- Hspb1: marker via orthology, IEA based on HSPB1 (Hsa)
- Hspd1: marker via orthology, IEA based on HSPD1 (Hsa)
- Ifng: implicated via orthology, IEA based on IFNG (Hsa)
- Igf2: marker via orthology, IEA based on IGF2 (Hsa)
- Il10: implicated via orthology, IEA based on IL10 (Hsa)
- Il13: marker via orthology, IEA based on IL13 (Hsa)
- Il17a (interleukin 17A): implicated via orthology, IEA based on IL17A (Hsa)
- Il1a (interleukin 1 alpha): implicated via orthology, IEA based on IL1A (Hsa) | marker via orthology, IEA based on IL1A (Hsa)
- Il1b: marker via orthology, IEA based on IL1B (Hsa)
- Il1rn: implicated via orthology, IEA based on IL1RN (Hsa)
- Il2: implicated via orthology, IEA based on IL2 (Hsa)
- Il20: marker via orthology, IEA based on IL20 (Hsa)
- Il23r: implicated via orthology, IEA based on IL23R (Hsa)
- Il3: implicated via orthology, IEA based on IL3 (Hsa)
- Il4ra (interleukin 4 receptor, alpha): implicated via orthology, IEA based on IL4R (Hsa)
- Il5: marker via orthology, IEA based on IL5 (Hsa)
- Il6st (interleukin 6 signal transducer): implicated, TAS (Il6st<tm1Thir>) PMID:12370259
- Irf5: implicated via orthology, IEA based on IRF5 (Hsa)
- Itpa: implicated via orthology, IEA based on ITPA (Hsa)
- Kat2b: marker via orthology, IEA based on KAT2B (Hsa)
- Kif5a: implicated via orthology, IEA based on KIF5A (Hsa)
- Kmt2c: implicated via orthology, IEA based on Kmt2c (Rno)
- Lbp (lipopolysaccharide binding protein): marker via orthology, IEA based on LBP (Hsa)
- Lrrk2: marker via orthology, IEA based on LRRK2 (Hsa)
- Malat1: marker via orthology, IEA based on MALAT1 (Hsa)
- Mbd2: marker via orthology, IEA based on MBD2 (Hsa)
- Mbd4: implicated via orthology, IEA based on MBD4 (Hsa)
- Mill1: marker via orthology, IEA based on MICA (Hsa)
- Mill2: marker via orthology, IEA based on MICA (Hsa)
- Mir146: marker via orthology, IEA based on MIR146A (Hsa)
- Mir23b: marker via orthology, IEA based on MIR23B (Hsa)
- Mmp14: implicated, TAS (Mmp14<tm1Hbh>) PMID:10520996
- Mmp1a: marker via orthology, IEA based on MMP1 (Hsa)
- Mmp1b: marker via orthology, IEA based on MMP1 (Hsa)
- Mmp3: marker via orthology, IEA based on MMP3 (Hsa)
- Mmp8: marker via orthology, IEA based on MMP8 (Hsa)
- Mmp9: marker via orthology, IEA based on MMP9 (Hsa)
- mt-Nd1: implicated via orthology, IEA based on MT-ND1 (Hsa)
- Mthfr (methylenetetrahydrofolate reductase): implicated via orthology, IEA based on MTHFR (Hsa)
- Muc1: marker via orthology, IEA based on MUC1 (Hsa)
- Ncf1: implicated via orthology, IEA based on Ncf1 (Rno)
- Ncf2: implicated via orthology, IEA based on NCF2 (Hsa)
- Ncf4: implicated via orthology, IEA based on NCF4 (Hsa)
- Nfkbil1: implicated via orthology, IEA based on NFKBIL1 (Hsa)
- Notch4: marker via orthology, IEA based on NOTCH4 (Hsa)
- Npsr1: implicated via orthology, IEA based on NPSR1 (Hsa)
- Nr3c1: marker via orthology, IEA based on Nr3c1 (Rno)
- Oprm1: implicated via orthology, IEA based on OPRM1 (Hsa)
- Pdgfb: marker via orthology, IEA based on PDGFB (Hsa)
- Pgf: marker via orthology, IEA based on PGF (Hsa)
- Pik3r1: marker via orthology, IEA based on PIK3R1 (Hsa)
- Pla2g7: marker via orthology, IEA based on PLA2G7 (Hsa)
- Plaur: implicated via orthology, IEA based on PLAUR (Hsa)
- Ptgs2: implicated via orthology, IEA based on PTGS2 (Hsa)
- Ptpn22: implicated via orthology, IEA based on PTPN22 (Hsa)
- Sema3c: marker via orthology, IEA based on SEMA3C (Hsa)
- Slc11a1: implicated via orthology, IEA based on SLC11A1 (Hsa)
- Slc22a4: implicated via orthology, IEA based on SLC22A4 (Hsa)
- Spp1: implicated via orthology, IEA based on SPP1 (Hsa)
- Stat3: implicated via orthology, IEA based on STAT3 (Hsa)
- Syvn1: implicated via orthology, IEA based on SYVN1 (Hsa)
- Tab2: marker via orthology, IEA based on TAB2 (Hsa)
- Tab3: marker via orthology, IEA based on TAB3 (Hsa)
- Tap2: implicated via orthology, IEA based on TAP2 (Hsa)
- Thbd: implicated via orthology, IEA based on THBD (Hsa)
- Tnf: implicated, TAS (Tnf<tm2Gkl>) PMID:10204494; TAS PMID:10204494; TAS (Tnf<tm2Gkl>) PMID:29618659; 1 more | implicated via orthology, IEA based on TNF (Hsa)
- Tnfrsf1a: implicated via orthology, IEA based on TNFRSF1A (Hsa)
- Trem1: marker via orthology, IEA based on Trem1 (Rno)
- Tyms: implicated via orthology, IEA based on TYMS (Hsa)
- Tyrobp: marker via orthology, IEA based on Tyrobp (Rno)
- Vdr: implicated via orthology, IEA based on VDR (Hsa)
- Vegfa: marker via orthology, IEA based on VEGFA (Hsa)
- Vim: implicated via orthology, IEA based on VIM (Hsa)
- Zap70: implicated, TAS (Zap70<m1Saka>) PMID:14647385
- Zfp36: implicated, TAS (Zfp36<tm1Pjb>) PMID:24727475

Further genes annotated to more specific terms (46):
Pon1 Ccr7 Mif Muc16 Id3 Hnrnph1 Ctla4 Reg2 Il2ra Txlna Traf3ip2 Tgfb1 E2f1 Muc5ac Tnfsf13b Selp Cyp1a1 Il4 Ccl21a Reg1 Sh2d2a Mbl2 Il6ra Nefl Rorc
Gdnf Il6 Thbs1 Lacc1 Map3k14 Aire Muc19 Cd40lg Il18 Cyp19a1 Apoe Icam1 St14 Hmox1 Lta Nfkbia Bst2 Satb1 Stat4 Bdnf Slc26a2

Identifier: DOID:7148
Synonyms: atrophic arthritis; RA; rheumatic arthritis or polyarthritis
Parent terms: is a rheumatic disease; is a primary immunodeficiency disease; is a arthritis
Child terms with annotated genes: Sjogren's syndrome (61); adult-onset Still's disease (2); systemic juvenile rheumatoid arthritis (23)
